# 19658189-TableS8b

Organism: Homo sapiens
Source: Harmonizome dataset GeneSigDB Published Gene Signatures
Set type: PubMedID
Association: gene-PubMedID associations by PubMedID of publication reporting gene signature
Measurement: association by data aggregation

Genes (26):
ACAA1, ACADL, ACADSB, ACOX2, ACSL1, CD36, CPT1A, CPT1B, CYP27A1, GADD45A, GDF15, MITF, MLYCD, NFE2L2, NR1D2, PDK4, PPARA, PPARD, PPARG, PPARGC1A, RARA, RXRG, STK39, TBX2, TSC22D1,
VCAM1

Study: PMID:19658189
Link: http://genesigdb.org/genesigdb/signaturedetail.jsp?signatureId=19658189-TableS8b
